Cell type: Insulin cells, Liver
Species: Mus musculus
Database: singleCellBase
Subtypes: Insulin liver cells
Papers: Long-Term Correction of Diabetes in Mouse by In Vivo Reprogramming of Pancreatic Ducts
Tissue: Liver

Markers, PMID 29550076 (1):
- Alb (albumin)
